Phenotype: thick interventricular septum
Species: Rattus norvegicus
Database: Rat Genome Database, Mammalian Phenotype annotations
Description: increased thickness of the wall between the two lower chambers of the heart
Identifier: MP:0010724
Parent terms: is a abnormal interventricular septum thickness

Genes whose perturbation gives this phenotype (2):
- Lamp2 (lysosome associated membrane protein 2): PMID:29720683
- Myh7b (myosin heavy chain 7B): PMID:32207065
